# mRNA 3'-UTR binding

Organism: Aspergillus nidulans FGSC A4
Source: Gene Ontology annotations
Aspect: molecular function
Evidence codes: IBA biological aspect of ancestor; IEA electronic annotation

Binding to a 3' untranslated region of an mRNA molecule.

Genes annotated directly (2):
- ANIA_03223 (6-phosphofructo-1-kinase): enables, IEA
- ssdA (mRNA-binding translational repressor SSD1): enables, IEA

Genes annotated directly: enables, IBA (5):
- ANIA_00076 (MKT1 family protein)
- ANIA_00592 (putative RNA binding protein MSSP-2)
- ANIA_04285 (Pumilio-family RNA binding repeat-containing protein)
- ANIA_06587 (mRNA-binding protein PUF3)
- pab1 (polyadenylate-binding protein fabM)

Further genes annotated to more specific terms (14):
ANIA_07474, ANIA_03995, ANIA_08330, orsE, tif35, ANIA_01312, cipB, ANIA_01030, ANIA_04546, ANIA_06111, ANIA_00158, ANIA_03339, ANIA_06244, ANIA_08045

Identifier: GO:0003730
Synonyms: mRNA 3' UTR binding
Parent terms: is a mRNA binding
Child terms with annotated genes: mRNA 3'-UTR AU-rich region binding (14)
